Organism: Canis lupus familiaris
Source: Gene Ontology annotations
Aspect: biological process
Evidence codes: IEA electronic annotation

Genes annotated directly (3):
- PDCD1 (programmed cell death 1): involved in, IEA
- PRELID1 (PRELI domain containing 1): involved in, IEA
- PERP (p53 apoptosis effector related to PMP22): involved in, IEA

Further genes annotated to more specific terms (1):
BBC3

GO term: positive regulation of T cell apoptotic process
Any process that activates or increases the frequency, rate or extent of T cell death by apoptotic process.
Identifier: GO:0070234
Synonyms: positive regulation of programmed cell death of T cells by apoptosis; positive regulation of T lymphocyte apoptosis; positive regulation of T-cell apoptosis; positive regulation of T-lymphocyte apoptosis; up regulation of T cell apoptosis; up-regulation of T cell apoptosis
Parent terms: is a positive regulation of lymphocyte apoptotic process; is a regulation of T cell apoptotic process
Regulates: positively regulates T cell apoptotic process
Child terms with annotated genes: positive regulation of thymocyte apoptotic process (1)
